# Acetaminophen Action Pathway

Organism: Homo sapiens
Source: SMPDB, Enrichment Map gene sets

Genes (29):
- AKR1C3 (aldo-keto reductase family 1 member C3)
- ALOX12 (arachidonate 12-lipoxygenase, 12S type)
- ALOX12B (arachidonate 12-lipoxygenase, 12R type)
- ALOX15 (arachidonate 15-lipoxygenase)
- ALOX15B (arachidonate 15-lipoxygenase type B)
- ALOX5 (arachidonate 5-lipoxygenase)
- CBR1 (carbonyl reductase 1)
- CYP2B6 (cytochrome P450 family 2 subfamily B member 6)
- CYP2C8 (cytochrome P450 family 2 subfamily C member 8)
- CYP2E1 (cytochrome P450 family 2 subfamily E member 1)
- CYP2J2 (cytochrome P450 family 2 subfamily J member 2)
- CYP2U1 (cytochrome P450 family 2 subfamily U member 1)
- CYP4A11 (cytochrome P450 family 4 subfamily A member 11)
- CYP4F2 (cytochrome P450 family 4 subfamily F member 2)
- CYP4F3 (cytochrome P450 family 4 subfamily F member 3)
- CYP4F8 (cytochrome P450 family 4 subfamily F member 8)
- EPHX2 (epoxide hydrolase 2)
- GGT1 (gamma-glutamyltransferase 1)
- GPX1 (glutathione peroxidase 1)
- LTA4H (leukotriene A4 hydrolase)
- LTC4S (leukotriene C4 synthase)
- PLA2G4B (phospholipase A2 group IVB)
- PRXL2B (peroxiredoxin like 2B)
- PTGDS (prostaglandin D2 synthase)
- PTGES (prostaglandin E synthase)
- PTGIS (prostaglandin I2 synthase)
- PTGS1 (prostaglandin-endoperoxide synthase 1)
- PTGS2 (prostaglandin-endoperoxide synthase 2)
- TBXAS1 (thromboxane A synthase 1)

Identifier: SMP0000710
